Organism: Caenorhabditis elegans
Source: WormEnrichr library GO Biological Process GeneRIF
Set type: genes linked to the term through PubMed papers that mention both

Genes (41):
npr-22, fos-1, unc-18, kgb-1, let-23, dsh-2, egl-1, ced-3, arf-5, daf-16, unc-13, tdp-1, cebp-1, tom-1, mom-5, slo-1, zfp-1, agef-1, unc-101, sys-1, mir-34, egl-19, glr-1, nipi-3, sacy-1,
let-7, mig-5, daf-7, ced-9, skn-1, unc-87, lury-1, ced-4, egl-43, unc-2, egl-4, unc-5, wdr-23, slo-2, cmk-1, mig-10

Gene list: negative regulation of signaling (GO:0023057)
